decreased rate of protein movement within plasma membrane at cell side
Schizosaccharomyces pombe, PomBase single-locus phenotype annotations

A cellular process phenotype observed in the vegetative growth phase of the life cycle in which the movement of one or more proteins within the plasma membrane of the lateral part of the cell occurs more slowly than normal.

Identifier: FYPO:0005803
Synonyms: decreased rate of protein movement within plasma membrane at cell side during vegetative growth; decreased rate of protein movement within plasma membrane at lateral part of cell; reduced rate of protein movement within plasma membrane at cell side; slow protein movement within plasma membrane at cell side
Parent terms: is a abnormal protein movement within plasma membrane during vegetative growth

Genes whose perturbation gives this phenotype (6):
- scd1 (RhoGEF Scd1): scd1delta (deletion, microscopy) PMID:25837586
- css1 (inositol phosphosphingolipid phospholipase C Css1): css1-3 (amino_acid_mutation, Knockdown, microscopy) PMID:37792890
- rdi1 (Rho GDP dissociation inhibitor Rdi1): rdi1delta (deletion, microscopy) PMID:25837586
- cdc42 (Rho family GTPase Cdc42): cdc42-mCherrySW-psy1TM (fusion_or_chimera, Not assayed or wild type, microscopy) PMID:25837586
- scd2 (Cdc42 GTPase complex scaffold subunit Scd2): scd2delta (deletion, microscopy) PMID:25837586
- gef1 (RhoGEF for Cdc42 (Gef1)): gef1delta (deletion, microscopy) PMID:25837586
